# synaptic cleft

Organism: Sus scrofa
Source: Gene Ontology annotations
Aspect: cellular component
Evidence codes: IBA biological aspect of ancestor; IEA electronic annotation

The narrow gap that separates the presynaptic and postsynaptic membranes, into which neurotransmitter is released.

Genes annotated directly (6):
- ADGRB3 (adhesion G protein-coupled receptor B3): is active in, IBA | located in, IEA
- C22orf39: located in, IEA
- PRSS12 (serine protease 12): is active in, IBA | located in, IEA
- EGFLAM (EGF like, fibronectin type III and laminin G domains): located in, IEA
- C1QL4 (complement C1q like 4): is active in, IBA
- C1QL1 (complement C1q like 1): is active in, IBA | located in, IEA

Genes annotated directly: is active in, IEA (8):
LRIT1, LAMA5, NXPH1, LAMB2, LAMA2, LGI1, LAMA4, APOE

Genes annotated directly: is active in, IBA; IEA (4):
- CBLN2 (cerebellin 2 precursor)
- CBLN4 (cerebellin 4 precursor)
- C1QL3 (complement C1q like 3)
- C1QL2 (complement C1q like 2)

Identifier: GO:0043083
Parent terms: is a cellular anatomical structure; part of extracellular region
